# regulation of caveolin-mediated endocytosis

Organism: Bos taurus
Source: Gene Ontology annotations
Aspect: biological process
Evidence codes: IEA electronic annotation

Any process that modulates the frequency, rate or extent of caveolin-mediated endocytosis.

Genes annotated directly (1):
- SRC (SRC proto-oncogene, non-receptor tyrosine kinase): involved in, IEA

Further genes annotated to more specific terms (3):
PROM2 CLN3 UNC119

Identifier: GO:2001286
Synonyms: regulation of caveolae-dependent endocytosis; regulation of caveolae-mediated endocytosis; regulation of caveolin-dependent endocytosis
Parent terms: is a regulation of endocytosis; is a regulation of vesicle-mediated transport
Regulates: regulates caveolin-mediated endocytosis
Child terms with annotated genes: negative regulation of caveolin-mediated endocytosis (2); positive regulation of caveolin-mediated endocytosis (1)
